Organism: Homo sapiens
Source: Harmonizome dataset Pathway Commons Protein-Protein Interactions
Set type: interacting protein
Association: protein-protein associations from low-throughput or high-throughput protein-protein interaction data
Measurement: association by data aggregation

Genes (324):
PFDN2, PDE2A, PPP5C, IKBKG, TMOD3, COPA, AHNAK, ALDH1B1, ANKRD28, IQSEC1, ARF6, ITGB4, PPP6C, HSP90AB1, RAB6A, SEPTIN7, SLC25A24, CCDC117, CACYBP, AP3S1, ADAP1, SRP54, LRPPRC, NTPCR, HNF4A,
SRP9, RSU1, CDK11A, ARF5, SMYD3, SCP2, HSDL2, ECPAS, CEP97, GNA13, HLA-B, MEPCE, CCDC47, CDK4, USP19, PLEK2, SLC25A5, COPB1, ESYT1, ACBD5, PPP6R2, RABL6, SKP1, HSD17B4, ZC3H15,
DNAJB1, DRG1, AHR, TTC4, SKP2, HADHA, ETHE1, FKBPL, NRF1, DUSP23, FKBP5, MYO18A, CDH1, LAMP1, SLC25A1, ADD1, IQGAP1, PTPN9, RRAS, ACP1, LDHA, MARCKSL1, AP2B1, EPCAM, NR3C2,
ARHGAP8, RUVBL2, LGALS4, PFDN6, NADSYN1, IRAK1, MAGED1, AGPS, G6PD, CTNNB1, FNTA, CHMP4B, EHD4, GNPAT, CHMP2A, PHB1, CYTH3, AGO1, AFF4, SIM2, ANKRD44, SRPK1, TMOD2, HLA-A, SCCPDH,
ARF3, RPN2, VSNL1, PTGES2, UBE2N, EGFR, CYTH1, TRMT61B, RHEB, PLK1, RAC2, MLLT1, TUBA1A, TPD52, TMOD4, LRRC40, DYNC1LI2, SRP72, UBC, AHSA1, IRF7, AFF1, EHD1, PALD1, PGAM1,
NIPSNAP2, CAPZA1, ARL1, VTA1, RAE1, PKN2, XPO1, SEPTIN9, UNC45A, NAA15, CTNND1, PHLDB1, LGALS3, BAG3, HSPA9, ACTB, RPAP3, DNAAF10, KIF5B, TTC9C, MAX, PPID, SARNP, TBC1D4, CYTH2,
TRAP1, DNM2, SYNE2, LLGL2, TNNI3K, STXBP5, STIP1, TCAF1, CD9, ARCN1, EPB41L2, PKM, MLLT3, DPCD, CSE1L, HACE1, SGPL1, CYFIP1, MYH9, GCN1, BZW1, PPP6R1, CTTN, TMEM109, HEXIM2,
CDK15, MAPK1, TAGLN2, PITPNB, PIGS, CDK9, PPP1CA, HNRNPM, AURKB, FER, SLC25A3, COPB2, TTC1, WIPI2, PTGES3, NDUFA10, LTN1, AFF3, SPTBN1, RANBP1, PFDN5, KPNB1, POTEE, SEC22B, TTC39B,
XPO7, CNOT9, ADD3, PLS1, DIAPH1, CHORDC1, CUL3, AKT1, ARNT, BZW2, CCNT2, ITGB1, NUDC, RALB, FASN, PDE4A, SH3GLB2, NSF, GLMN, DYNC1I2, SUGT1, FLNC, DYNC1H1, LRRC59, SNAPIN,
PPARA, FAR2, UPF1, CPT1A, TLN1, CHUK, DSTN, SPTAN1, B3GAT3, DNAJB4, SEPTIN11, MX1, TOMM20, ARAF, CDK1, AP1B1, SFXN1, ACADVL, CLIC1, HEXIM1, FDFT1, TARS2, DNAJC7, GDI2, CDK12,
ARHGAP1, STUB1, RAF1, NIPSNAP1, NUDT4, ARF4, CCNT1, LBR, PDZD8, KRAS, URI1, SSRP1, LARP7, SAR1A, TFRC, HSP90AA1, SEPTIN2, IKBKB, RPN1, TRIM28, TMEM33, CDC37, STARD10, TRMT2A, DTYMK,
ACSL5, RAB11A, TOMM34, ERAP1, DNAAF2, CAPZB, CLEC7A, G3BP1, EIF2S3, FGFR4, TSPAN8, PDS5A, ANKRD52, ECHDC1, ACSL3, NACA, MYO1E, CLTC, PFKP, HADHB, PLLP, PHGDH, SQOR, RAN, FKBP4,
P4HA1, CNN2, TPD52L2, UCK2, TPM3, REPS1, MYH14, SNX5, RNF41, HLA-H, TLK2, VPS51, CSNK2A1, FANCI, RALA, TAF1, PFKL, ABL2, ITGA6, CFL1, GAPDH, NSDHL, ATP1A1, NUP98

Gene list: AIP
aryl hydrocarbon receptor interacting protein. The protein encoded by this gene is a receptor for aryl hydrocarbons and a ligand-activated transcription factor. The encoded protein is found in the cytoplasm as part of a multiprotein complex, but upon binding of ligand is transported to the nucleus. This protein can regulate the expression of many xenobiotic metabolizing enzymes. Also, the encoded protein can bind specifically to and inhibit the activity of hepatitis B virus. Three transcript variants encoding different isoforms have been found for this gene. [provided by RefSeq, Dec 2014] (NCBI Entrez Gene Database, 9049)
Link: http://www.ncbi.nlm.nih.gov/gene/9049
